Organism: Homo sapiens
Source: KEA3, STRING library
Content: functional partners from STRING

Associated proteins (1102):
A1BG-AS1, AACS, ABI1, ABI2, ABI3, ACO1, ACO2, ADAMTS16, ADAMTSL3, ADCY10, ADGRA1, ADGRA2, ADGRA3, AGR2, AGRN, AIF1, ALAS1, ALAS2, ALB, ALDH18A1, ALG1, ALG11, ALG12, ALG1L1P, ALG1L2,
ALG2, ALPK1, AMFR, AMH, ANKHD1, ANKRD17, ANKRD40, ANKRD45, ANKS4B, APAF1, APC, APC2, ARF1, ARF3, ARF4, ARF5, ARF6, ARFGEF1, ARFGEF2, ARL1, ARL10, ARL11, ARL13B, ARL14, ARL15,
ARL16, ARL17A, ARL17B, ARL3, ARL4A, ARL4C, ARL4D, ARL5A, ARL5B, ARL5C, ARL6, ARL8A, ARL8B, ARL9, ARV1, ASB18, ASF1A, ASF1B, ASNS, ASPN, ATAD2B, ATCAY, ATF4, ATF6, ATF6B,
ATG16L1, ATG7, ATN1, ATP2A1, ATP2A2, ATP2A3, ATR, ATXN2, ATXN2L, ATXN3, AXIN1, AXIN2, AZI2, B2M, BACE1, BACE2, BAZ1A, BAZ1B, BAZ2A, BAZ2B, BCAP29, BCL2L11, BCORL1, BDNF, BEND5,
BGN, BIRC6, BLTP2, BMP10, BMP15, BMP2, BMP3, BMP4, BMP5, BMP6, BMP7, BMP8A, BMP8B, BOLA2, BOLA2B, BPTF, BUB1B-PAK6, C18orf32, CACNG3, CACUL1, CALM1, CALM2, CALM3, CALR, CANX,
CASK, CASKIN2, CASP3, CASP4, CAT, CBL, CBLB, CBLC, CCT4, CD4, CD44, CDC34, CDC42, CDH1, CDH5, CDR2, CECR2, CENPE, CERS1, CFL1, CFL2, CHAD, CHADL, CHFR, CHKA,
CHKB, CHP2, CHURC1, CLGN, CLIP4, CLK3, COG7, CPLANE2, CPN2, CPVL, CREB3, CREB3L1, CREB3L3, CREB3L4, CRK, CRKL, CSNK2B, CTNNB1, CTNND1, CTSA, CTSD, CTSE, CUL1, CUL3, CUL5,
CYTIP, DAB2IP, DCN, DCTN5, DDIT3, DDX41, DDX56, DELE1, DERL1, DERL2, DERL3, DHCR7, DIRAS1, DIRAS2, DIRAS3, DIS3, DIS3L, DIS3L2, DKC1, DLG4, DLG5, DMC1, DNAJB2, DNAJB9, DNAJC1,
DNAJC10, DNAJC2, DNAJC27, DNAJC3, DNAJC6, DNTT, DOK1, DOK2, DOK3, DOK4, DOK5, DOK6, DOK7, DPM1, DRC5, DSTN, DVL1, DVL2, DVL3, DYRK1A, DYRK1B, DYRK2, DYRK3, DYRK4, EARS2,
ECM2, EDEM1, EDEM2, EDEM3, EEA1, EEF2K, EFNA1, EFNA2, EFNA3, EFNA4, EFNA5, EFNB1, EFNB2, EFNB3, EGF, EGFLAM, EIF2AK3, EIF2AK4, EIF2S1, EIF2S2, EIF4G1, EIF4G3, ENAH, ENDOG, EPYC,
ERAS, ERBIN, ERLEC1, ERN1, ERO1A, ERO1B, ERP44, ESR1, ESRRA, ESRRB, ESRRG, ETNK1, ETNK2, EYS, FAM174C, FAM3B, FAU, FBXO42, FBXO6, FBXO8, FKBP10, FKBP11, FKBP14, FKBP15, FKBP1A,
FKBP1B, FKBP1C, FKBP2, FKBP3, FKBP4, FKBP5, FKBP6, FKBP7, FKBP8, FKBP9, FMN1, FMNL1, FMOD, FN1, FOXB1, FOXO1, FOXO3, FRAT1, FRAT2, FRMPD2, FRS2, FRS3, FTHL17, GABARAPL1, GABARAPL2,
GAK, GALT, GANAB, GANC, GAPDH, GAPVD1, GDF1, GDF10, GDF11, GDF15, GDF2, GDF3, GDF5, GDF6, GDF7, GDF9, GEM, GGA2, GJB1, GJB2, GJB6, GOPC, GP1BA, GP1BB, GP2,
GP5, GP9, GPN2, GRAP, GRAP2, GRAPL, GRB2, GRID2IP, GRIP1, GRIP2, GYS1, GYS2, H3-3A, H3-3B, H3-7, HACE1, HBS1L, HEATR1, HELZ2, HES2, HGS, HHAT, HHATL, HIPK1, HIPK2,
HIPK3, HIPK4, HRAS, HRC, HS3ST2, HSF1, HSF2, HSF4, HSFX1, HSFX2, HSP90AA1, HSP90AB1, HSP90B1, HSPA1L, HSPA4, HSPA4L, HSPA5, HSPBP1, HSPG2, HTRA2, HTRA4, HUNK, HYOU1, IGDCC3, IGF1,
IGF2, IGFALS, IGFBPL1, IGHV3-11, IGHV3-15, IGHV3-43D, IGHV4-38-2, IGLL5, IGSF10, IL16, ILKAP, INHA, INHBA, INHBB, INHBC, INHBE, INPP5B, INPP5D, INPP5E, INPP5J, INPP5K, INPPL1, INS, INS-IGF2, IREB2,
IRS1, IRS2, IRS4, ISLR, ISLR2, ISYNA1, ITPKB, ITPR2, ITSN1, ITSN2, JUN, KAT2A, KAT2B, KDELR1, KDELR2, KDELR3, KDM6A, KDM6B, KERA, KIAA1614, KIF16B, KIF3B, KIF4B, KIF9, KLHDC1,
KLHDC10, KLHDC2, KLHDC9, KRAS, LAMP1, LBR, LEFTY1, LEFTY2, LEMD3, LGALS4, LGR4, LGR5, LGR6, LINGO1, LINGO2, LINGO3, LINGO4, LMCD1, LNX1, LNX2, LONRF2, LRCH1, LRFN1, LRFN2, LRFN3,
LRFN4, LRFN5, LRG1, LRGUK, LRIG3, LRIT1, LRIT2, LRIT3, LRP2BP, LRR1, LRRC1, LRRC10, LRRC10B, LRRC15, LRRC17, LRRC18, LRRC19, LRRC2, LRRC24, LRRC26, LRRC28, LRRC30, LRRC32, LRRC37A, LRRC37A2,
LRRC37A3, LRRC38, LRRC39, LRRC4, LRRC4B, LRRC4C, LRRC52, LRRC53, LRRC55, LRRC57, LRRC58, LRRC63, LRRC66, LRRC69, LRRC7, LRRC70, LRRC8A, LRRC8B, LRRC8C, LRRC8D, LRRC8E, LRRD1, LRRIQ4, LRRK1, LRRK2,
LRRN1, LRRN2, LRRN3, LRRN4, LRRTM1, LRRTM2, LRRTM3, LRRTM4, LRSAM1, LRTM1, LRTM2, LRWD1, LUM, MAGI3, MAN1A2, MAN1C1, MANF, MAP1LC3A, MAP2K1, MAP2K2, MAP2K5, MAP3K15, MAP3K5, MAP3K6, MAPK1,
MAPK11, MAPK12, MAPK13, MAPK14, MAPK15, MAPK3, MAPK4, MAPK6, MAPK7, MAPK8, MBTPS1, MBTPS2, MECOM, MED15, MELK, MFHAS1, MIB1, MIB2, MLXIP, MLXIPL, MOGS, MON2, MOSPD1, MOSPD3, MPDZ,
MPI, MRAP, MRAS, MRPL16, MSTN, MTIF2, MTOR, MTTP, MUC5AC, MUC5B, MXRA5, MYC, MYSM1, NAGK, NAPSA, NDUFAB1, NES, NFKB1, NFKB2, NFYA, NFYB, NGF, NHERF1, NHERF2, NHERF4,
NIM1K, NIN, NKRF, NME8, NMRK1, NMRK2, NMUR2, NODAL, NPC1L1, NPLOC4, NRAS, NRROS, NTF3, NTF4, NUCB1, NUMB, NUMBL, OCRL, OGN, OGT, OMD, OMG, OPN4, OPTC, OR2S2,
ORMDL3, OS9, P4HB, PAG1, PAK1, PAK2, PAK3, PAK4, PAK5, PALB2, PARD3, PARD3B, PARD6A, PARD6B, PARD6G, PARP16, PASK, PATJ, PDIA2, PDIA3, PDIA4, PDIA6, PDP1, PDP2, PDPK1,
PDZD11, PDZD2, PDZD7, PDZK1, PECAM1, PEMT, PFDN5, PGA3, PGA4, PGA5, PGAP1, PGC, PHLPP2, PI4KA, PIDD1, PIGA, PIK3C2A, PIK3C2B, PIK3C3, PIK3R4, PIM1, PIM2, PIM3, PKLR, PKM,
PLA2G4A, PLCB1, PLCB2, PLCB3, PLCB4, PLCD1, PLCD3, PLCD4, PLCE1, PLCG1, PLCG2, PLCH1, PLCH2, PLCL1, PLCL2, PLCZ1, PLK1, PODN, PODNL1, POMT1, POMT2, PP2D1, PPARG, PPEF1, PPEF2,
PPM1A, PPM1B, PPM1D, PPM1E, PPM1F, PPM1G, PPM1K, PPM1L, PPM1N, PPP1CA, PPP1CB, PPP1CC, PPP1R15A, PPP1R15B, PPP2CA, PPP2CB, PPP2R5A, PPP2R5B, PPP2R5C, PPP2R5D, PPP2R5E, PPP3CA, PPP3CB, PPP3CC, PPP4C,
PPP5C, PPP5D1P, PPP6C, PPT1, PPTC7, PRDM16, PRDM4, PRELP, PRKAA1, PRKAA2, PRKAB1, PRKAB2, PRKCB, PRKDC, PROX1, PSEN1, PSMG2, PTEN, PTK2B, PTPN1, PTPN11, PTPN12, PTPN13, PTPN14, PTPN18,
PTPN2, PTPN20, PTPN21, PTPN22, PTPN23, PTPN3, PTPN4, PTPN5, PTPN6, PTPN7, PTPN9, PTPRA, PTPRB, PTPRC, PTPRD, PTPRE, PTPRF, PTPRG, PTPRH, PTPRJ, PTPRK, PTPRM, PTPRN, PTPRN2, PTPRO,
PTPRQ, PTPRR, PTPRS, PTPRT, PTPRU, PTPRZ1, PTRH2, PXN, PYDC1, PYGB, PYGL, PYGM, RAB11A, RAB11B, RAB12, RAB14, RAB25, RAB2A, RAB2B, RAB39A, RAB39B, RAB42, RAB4A, RAB4B, RAB7A,
RAB7B, RABEPK, RABGEF1, RABL2A, RABL2B, RAC1, RAC2, RAC3, RAD51, RAD51B, RAD51C, RAD51D, RAG2, RALA, RALB, RALGPS1, RALGPS2, RANGAP1, RAP1A, RAP1B, RAP2A, RAP2B, RAP2C, RAPGEF1, RASD1,
RASD2, RASGEF1B, RASGRF1, RASGRF2, RASGRP1, RASGRP2, RASGRP3, RASGRP4, RASL10A, RASL10B, RASL11A, RASL11B, RASL12, RBBP6, RBFOX3, RBM24, REM1, REM2, REN, RERG, RERGL, RESP18, RGS1, RGS10, RGS11,
RGS12, RGS13, RGS14, RGS16, RGS17, RGS18, RGS19, RGS2, RGS20, RGS21, RGS3, RGS4, RGS5, RGS6, RGS7, RGS8, RGS9, RHBDL3, RHEB, RHEBL1, RHO, RHOA, RHOB, RHOBTB1, RHOBTB2,
RHOBTB3, RHOC, RHOD, RHOF, RHOG, RHOH, RHOJ, RHOQ, RHOT1, RHOT2, RHOU, RHOV, RIPK4, RIT1, RIT2, RNASEL, RND1, RND2, RND3, RNF139, RNF145, RNF216, RNF5, RNFT1, RNFT2,
ROMO1, RPL10, RPL10L, RPL17, RPL30, RPS15, RRAD, RRAS, RRAS2, RSU1, RTN4R, RTN4RL1, RTN4RL2, RXFP1, RXFP2, S100A13, SAMD5, SAMSN1, SAR1A, SAR1B, SASH1, SASH3, SCNN1B, SCNN1G, SCRIB,
SCYL1, SCYL3, SDHB, SEC13, SEC16A, SEC23A, SEC23B, SEC31A, SEC31B, SEC61A1, SEC61A2, SEC61B, SEC62, SEC63, SEL1L, SEL1L2, SEL1L3, SERP1, SFN, SGK3, SH2D1A, SH2D1B, SH2D3A, SHANK1, SHANK2,
SHC1, SHC2, SHC3, SHC4, SHOC2, SIL1, SKP1, SLC11A1, SLC11A2, SLC25A10, SLC2A1, SLC2A11, SLC2A14, SLC2A2, SLC2A3, SLC2A4, SLC2A5, SLC2A7, SLC2A9, SLC35B4, SLC35G1, SLC9C2, SLF1, SMARCC1, SMARCC2,
SMG1, SMOX, SNRPE, SORBS3, SOS1, SOS2, SP8, SPDEF, SPPL3, SPRY1, SREBF1, STAT3, STK11, STK32C, STK40, STT3A, STT3B, STX18, SUPT20H, SUPT3H, SURF4, SYMPK, SYNE2, SYNJ1, SYNJ2,
SYNJ2BP, SYVN1, TAB1, TADA2A, TADA2B, TADA3, TAF7, TAF7L, TAF9, TAMALIN, TBKBP1, TBL1XR1, TDP1, TELO2, TFRC, TGFB1, TGFB2, TGFB3, TIGD1, TIMP4, TJP1, TLR4, TM7SF2, TMBIM4, TMBIM6,
TNFRSF1A, TNS1, TNS2, TNS3, TONSL, TOR1A, TP53RK, TPBG, TPBGL, TPTE, TPTE2, TRAF2, TRAF6, TRAF7, TRAP1, TRIAP1, TRIB1, TRIB2, TRIB3, TRIL, TRIM23, TRIM3, TRUB1, TSKU, TSSK1B,
TSSK2, TSSK3, TSSK4, TSSK6, TXNDC11, UAP1, UAP1L1, UBAP1, UBE2A, UBE2B, UBE2C, UBE2D1, UBE2D2, UBE2D3, UBE2D4, UBE2E1, UBE2E2, UBE2E3, UBE2G1, UBE2G2, UBE2I, UBE2J1, UBE2J2, UBE2K, UBE2L3,
UBE2L6, UBE2N, UBE2O, UBE2R2, UBE2S, UBE2T, UBE2U, UBE2W, UBE2Z, UBXN4, UCKL1, UFD1, UGGT1, UGGT2, UGP2, USH1C, USP14, USP32, VAPA, VAPB, VASN, VAV1, VAV2, VAV3, VCL,
VPREB1, VPS35, WAS, WASL, WDFY2, WDR64, WHRN, WIPI1, XBP1, XRCC3, XRRA1, YRDC, YWHAB, YWHAE, YWHAG, YWHAH, YWHAQ, YWHAZ, ZBTB41, ZFYVE1, ZFYVE19, ZG16, ZNF420, ZNF622, ZNF689,
ZNF75A, ZNF75D

Kinase: ERN2 (endoplasmic reticulum to nucleus signaling 2)
